Organism: Xenopus laevis
Source: Alliance of Genome Resources disease annotations
Evidence codes: IEA electronic annotation

Associated genes (5):
- fgf2.S (fibroblast growth factor 2 S homeolog): implicated via orthology, IEA based on FGF2 (Hsa)
- fgf2.L (fibroblast growth factor 2 L homeolog): implicated via orthology, IEA based on FGF2 (Hsa)
- mmp9.2.S (matrix metallopeptidase 9 gene 2 S homeolog): implicated via orthology, IEA based on MMP9 (Hsa)
- mmp9.2.L (matrix metallopeptidase 9 gene 2 L homeolog): implicated via orthology, IEA based on MMP9 (Hsa)
- mmp9.S (matrix metallopeptidase 9 gene 1 S homeolog): implicated via orthology, IEA based on MMP9 (Hsa)

Further genes annotated to more specific terms (10):
fgfr2.L, fgfr2.S, kdr.L, kdr.S, mmp2.S, pstpip1.L, pstpip1.S, slc11a1.L, vegfa.L, vegfa.S

Disease: chronic ulcer of skin
An ULCER of the skin and underlying tissues.
Identifier: DOID:8549
Synonyms: callous ulcer; indolent ulcer; skin ulcer; skin ulcers
Parent terms: is a skin disease; is a Ulcer
Child terms with annotated genes: Buruli ulcer disease (1); ulcer of lower limbs (2); pyoderma gangrenosum (6); decubitus ulcer (4)
